Lupus Anticoagulant Disorder
Homo sapiens, Harmonizome dataset DisGeNET Gene-Disease Associations

Link: https://www.disgenet.org/browser/0/1/0/C0311370
Set type: disease
Association: gene-disease associations curated from genetic association studies
Measurement: genetic association by data aggregation from genome-wide association and other genetic association studies

Genes (63):
ACTB, ANXA5, APC, APOH, BTG3, C1QA, C1R, C4BPA, C4BPB, CALR, CDSN, CFH, COX8A, CPD, CRP, EMD, F10, F11, F12, F2, F3, F5, F8, GPI, HEY1,
HLA-DMA, HLA-DQB1, HLA-DRB1, HMGB1, IL17F, IL23A, IL23R, IL6, IRAK1, KLK3, KLKB1, LCT, LPA, MBL2, MTHFR, PC, PLG, PON1, PRH1, PRH2, PRL, PROC, PROCR, PROS1, RO60,
SERPINB2, SERPINC1, SERPINE1, SERPINF2, SH2B2, SPP1, SSB, STAT4, TAT, TFPI, TRIM21, VTN, VWF
